Organism: Mus musculus
Source: miEAA, miRTarBase mature

microRNAs (8):
mmu-miR-145a-5p mmu-miR-3473c mmu-miR-712-5p mmu-miR-343 mmu-miR-124-5p mmu-miR-202-3p mmu-miR-124-3p mmu-miR-202-5p

microRNA set: Sox9
